Organism: Bos taurus
Source: Gene Ontology annotations
Aspect: biological process
Evidence codes: IEA electronic annotation

Genes annotated directly (1):
- MTHFD1L (methylenetetrahydrofolate dehydrogenase (NADP+ dependent) 1 like): involved in, IEA

Further genes annotated to more specific terms (153):
PAH, ALOX15, ELOVL7, CYP7B1, PSAT1, SEPHS1, PYCR1, THA1, ALDH2, UROS, IDO1, MTR, LGSN, A0A3Q1NDB1, AKR1A1, LIPC, PYCR3, TBXAS1, NAGS, ALOX5, PTGES2, HACD4, PARK7, ACACA, MTHFD2,
SLC27A2, EHHADH, UGDH, GGT1, CYP8B1, ASL, LTA4H, SRR, LIPG, ACSM4, SCD5, ACACB, HACD1, SDS, GCAT, ABHD2, ALOXE3, HACD3, ALDH18A1, DHRS9, KMO, PNLIPRP2, ASPA, DAGLB, PLP1,
SHMT1, PNLIP, TMEM135, ABCD2, ELOVL3, ACSBG1, ACSM3, HAAO, DPYD, PTGIS, CYP7A1, PSPH, ACLY, A0A3Q1M2L1, ACOX2, OAT, ALDH1A2, MLYCD, DHRS3, TECR, AKR1D1, PTGS1, PRXL2B, ACSM1, PHGDH,
E1BBK7, PTGDS, GULO, HSD17B12, PYCR2, FASN, ABCD3, LOC783879, LOC281806, SHMT2, OXSM, HSD17B10, GAD1, ELOVL4, CARNS1, PTGS2, LTC4S, PLA2G4A, MGST3, ACOT8, ELOVL6, ALOX15B, CBR4, LPL, FADS2B,
CYP39A1, OTC, ASS1, CD74, BHMT, GOT1L1, ME3, ABHD1, PLA2G1B, CBS, TECRL, ALOX12B, HSD17B8, PTGES, MTRR, HSD17B4, ELOVL2, HACD2, ALDH1A3, ASNS, MGST2, RBP1, SCD, PCBD1, GLUL,
A0A3Q1M403, BHMT2, ELOVL5, KYNU, ABHD3, PNLIPRP3, OLAH, CTH, GOT1, GATM, RGN, LIAS, ACSF3, PTGES3, CYP27A1, GAD2, GAMT, FADS2, ALDH1A1, FADS3, GCG, ALOX5AP, MTHFR, AGXT2, LOC327709,
NDUFAB1, UPB1, MCAT

GO term: carboxylic acid biosynthetic process
The chemical reactions and pathways resulting in the formation of carboxylic acids, any organic acid containing one or more carboxyl (-COOH) groups.
Identifier: GO:0046394
Synonyms: carboxylic acid anabolism; carboxylic acid biosynthesis; carboxylic acid formation; carboxylic acid synthesis
Parent terms: is a carboxylic acid metabolic process; is a small molecule biosynthetic process
Child terms with annotated genes: sulfur amino acid biosynthetic process (9); UDP-glucuronate biosynthetic process (1); uroporphyrinogen III biosynthetic process (1); serine family amino acid biosynthetic process (12); aromatic amino acid biosynthetic process (2); L-ascorbic acid biosynthetic process (3); carnosine biosynthetic process (1); dicarboxylic acid biosynthetic process (8); icosanoid biosynthetic process (18); monocarboxylic acid biosynthetic process (100); proteinogenic amino acid biosynthetic process (36); non-proteinogenic amino acid biosynthetic process (7)
